Therapeutic Target Database, clinical trial target

Drugs by highest clinical status
Phase 1: RG6125 (inhibitor)

Function: Cadherins are calcium-dependent cell adhesion proteins. They preferentially interact with themselves in a homophilic manner in connecting cells; cadherins may thus contribute to the sorting of heterogeneous cell types.
Synonyms: OSF4; OSF-4; OBcadherin; OB-cadherin; Cadherin-11
Gene: CDH11
Target: Osteoblast cadherin (CDH11)
